Organism: Schizosaccharomyces pombe
Source: PomBase single-locus phenotype annotations

Genes whose perturbation gives this phenotype (2):
- bub1 (protein kinase Bub1): bub1delta (deletion, microscopy) PMID:26804021
- sgo2 (shugoshin Sgo2): sgo2delta (deletion, microscopy) PMID:40520116; sgo2delta (deletion, microscopy) PMID:26804021

Phenotype: abolished subtelomeric chromatin knob formation
A cellular process phenotype observed in the vegetative growth phase of the life cycle in which the formation of chromatin knobs in subtelomeric regions does not occur. Chromatin knobs are highly condensed chromatin bodies formed from subtelomeric heterochromatin (observed on chromosomes 1 and 2).
Identifier: FYPO:0006260
Synonyms: abolished subtelomeric chromatin knob assembly; subtelomeric chromatin knob formation abolished
Parent terms: is a abnormal heterochromatin organization during vegetative growth
